leukoencephalopathy with calcifications and cysts
Homo sapiens, GenCC gene-disease validity submissions

Identifier: MONDO:0013803

Genes (1):
- SNORD118 (small nucleolar RNA, C/D box 118): strong (autosomal recessive, Labcorp Genetics (formerly Invitae)) PMID:27571260 PMID:28177126; moderate (autosomal recessive, Laboratory for Molecular Medicine); strong (autosomal recessive, PanelApp Australia) PMID:27571260; strong (autosomal recessive, G2P) PMID:27571260 PMID:27793341; 1 more
